Organism: Homo sapiens
Source: Alliance of Genome Resources disease annotations
Evidence codes: IAGP association of genotype and phenotype

Associated genes (1):
- RACGAP1 (Rac GTPase activating protein 1): implicated, IAGP

Disease: congenital dyserythropoietic anemia type IIIb
A congenital dyserythropoietic anemia characterized by macrocytic anemia, aberrant giant multinucleated erythroblasts in the bone marrow, and skull defects secondary to severe anemia with ineffective erythropoiesis and that has material basis in homozygous or compound heterozygous mutation in the RACGAP1 gene on chromosome 12q13.
Identifier: DOID:0051001
Synonyms: CDAN3B; CDA type IIIb; congenital dyserythropoietic anemia type IIIb, autosomal recessive
Parent terms: is a autosomal recessive disease; is a congenital dyserythropoietic anemia
